Organism: Caenorhabditis elegans
Source: Gene Ontology annotations
Aspect: molecular function
Evidence codes: IBA biological aspect of ancestor

Genes annotated directly (1):
- C37C3.2: enables, IBA

GO term: eukaryotic initiation factor eIF2 binding
Binding to eukaryotic initiation factor eIF2, a protein complex involved in the initiation of ribosome-mediated translation.
Identifier: GO:0071074
Parent terms: is a translation initiation factor binding
